Organism: Homo sapiens
Source: GenCC gene-disease validity submissions

Genes (1):
- POLG2 (DNA polymerase gamma 2, accessory subunit): limited (autosomal recessive, Ambry Genetics); moderate (autosomal recessive, PanelApp Australia) PMID:16685652 PMID:21555342

Disease: mitochondrial DNA depletion syndrome 16 (hepatic type)
Identifier: MONDO:0032799
